Organism: Homo sapiens
Source: Human Phenotype Ontology gene annotations

Genes with this phenotype in their diseases (43):
- ACD (ACD shelterin complex subunit and telomerase recruitment factor): Dyskeratosis congenita (ORPHA:1775, occasional)
- BRAF (B-Raf proto-oncogene, serine/threonine kinase): Cardiofaciocutaneous syndrome (ORPHA:1340, very frequent)
- CANT1 (calcium activated nucleotidase 1): Desbuquois syndrome (ORPHA:1425, frequent)
- CDSN (corneodesmosin): Hypotrichosis simplex of the scalp (ORPHA:90368)
- COX7B (cytochrome c oxidase subunit 7B): Microphthalmia with linear skin defects syndrome (ORPHA:2556, frequent)
- CSGALNACT1 (chondroitin sulfate N-acetylgalactosaminyltransferase 1): Desbuquois syndrome (ORPHA:1425, frequent)
- CTC1 (CST telomere replication complex component 1): Dyskeratosis congenita (ORPHA:1775, occasional)
- DHCR7 (7-dehydrocholesterol reductase): Smith-Lemli-Opitz syndrome (ORPHA:818, occasional)
- DKC1 (dyskerin pseudouridine synthase 1): Dyskeratosis congenita (ORPHA:1775, occasional)
- DSG4 (desmoglein 4): Monilethrix (ORPHA:573, very frequent)
- FAS (Fas cell surface death receptor): Vogt-Koyanagi-Harada disease (ORPHA:3437, very frequent)
- FGFR1 (fibroblast growth factor receptor 1): Encephalocraniocutaneous lipomatosis (ORPHA:2396, frequent)
- HCCS (holocytochrome c synthase): Microphthalmia with linear skin defects syndrome (ORPHA:2556, frequent)
- HLA-DRB1 (major histocompatibility complex, class II, DR beta 1): Vogt-Koyanagi-Harada disease (ORPHA:3437, very frequent)
- KIF11 (kinesin family member 11): Microcephaly-chorioretinopathy-lymphedema syndrome (ORPHA:2526, occasional)
- KRAS (KRas proto-oncogene, GTPase): Cardiofaciocutaneous syndrome (ORPHA:1340, very frequent); Encephalocraniocutaneous lipomatosis (ORPHA:2396, frequent)
- KRT74 (keratin 74): Hypotrichosis simplex of the scalp (ORPHA:90368)
- KRT81 (keratin 81): Monilethrix (ORPHA:573, very frequent)
- KRT83 (keratin 83): Monilethrix (ORPHA:573, very frequent)
- KRT86 (keratin 86): Monilethrix (ORPHA:573, very frequent)
- MAP2K1 (mitogen-activated protein kinase kinase 1): Cardiofaciocutaneous syndrome (ORPHA:1340, very frequent)
- MAP2K2 (mitogen-activated protein kinase kinase 2): Cardiofaciocutaneous syndrome (ORPHA:1340, very frequent)
- MBTPS2 (membrane bound transcription factor peptidase, site 2): Ichthyosis follicularis-alopecia-photophobia syndrome (ORPHA:2273, frequent)
- NDUFB11 (NADH:ubiquinone oxidoreductase subunit B11): Microphthalmia with linear skin defects syndrome (ORPHA:2556, frequent)
- NHP2 (NHP2 ribonucleoprotein): Dyskeratosis congenita (ORPHA:1775, occasional)
- NOP10 (NOP10 ribonucleoprotein): Dyskeratosis congenita (ORPHA:1775, occasional)
- NPM1 (nucleophosmin 1): Dyskeratosis congenita (ORPHA:1775, occasional)
- PARN (poly(A)-specific ribonuclease): Dyskeratosis congenita (ORPHA:1775, occasional)
- PLCD1 (phospholipase C delta 1): Leukonychia totalis (ORPHA:2387, frequent)
- PLK4 (polo like kinase 4): Autosomal recessive chorioretinopathy-microcephaly syndrome (ORPHA:2518, frequent)
- PTPN22 (protein tyrosine phosphatase non-receptor type 22): Vogt-Koyanagi-Harada disease (ORPHA:3437, very frequent)
- RTEL1 (regulator of telomere elongation helicase 1): Dyskeratosis congenita (ORPHA:1775, occasional)
- TERC (telomerase RNA component): Dyskeratosis congenita (ORPHA:1775, occasional)
- TERT (telomerase reverse transcriptase): Dyskeratosis congenita (ORPHA:1775, occasional)
- TINF2 (TERF1 interacting nuclear factor 2): Dyskeratosis congenita (ORPHA:1775, occasional)
- TUBGCP4 (tubulin gamma complex component 4): Autosomal recessive chorioretinopathy-microcephaly syndrome (ORPHA:2518, frequent)
- TUBGCP6 (tubulin gamma complex component 6): Autosomal recessive chorioretinopathy-microcephaly syndrome (ORPHA:2518, frequent)
- TYMS (thymidylate synthetase): Dyskeratosis congenita (ORPHA:1775, occasional)
- USB1 (U6 snRNA biogenesis phosphodiesterase 1): Dyskeratosis congenita (ORPHA:1775, occasional)
- VPS13B (vacuolar protein sorting 13 homolog B): Cohen syndrome (ORPHA:193, very frequent)
- WRAP53 (WD repeat containing antisense to TP53): Dyskeratosis congenita (ORPHA:1775, occasional)
- XYLT1 (xylosyltransferase 1): Desbuquois syndrome (ORPHA:1425, frequent)
- ZNF699 (zinc finger protein 699): DEGCAGS syndrome (OMIM:619488, 4/13)

Genes in whose patients this phenotype was looked for and not seen (2):
- KRT74 : autosomal dominant wooly hair (OMIM:194300, 0/14); hypotrichosis 3 (OMIM:613981, 0/14)
- SMOC1 (SPARC related modular calcium binding 1): microphthalmia with limb anomalies (OMIM:206920, 0/4)

Further genes annotated to more specific terms (289):
ASXL2, PUF60, AFF4, GATA1, KANK2, OCA2, RNF2, SMARCD1, STAG1, ATXN7L3, SHANK3, JKAMP, GJB2, ITGA3, CWC27, PYCR2, PIGB, KMT2A, BORCS8, CSF1R, SEC31A, SRCAP, RHOBTB2, ARID1B, BANF1,
NXN, DVL1, CHD6, GNB2, ALDH3A2, CCDC47, NF1, PACS1, BMP1, CDH3, ROR2, ABCA12, YARS2, MLPH, ALOX12B, BICRA, ABCC9, EBP, MARK2, VAC14, DVL3, KMT2D, SLCO2A1, RECQL, STAG2,
PGM2L1, SOX10, NAA10, COL11A1, GTPBP2, RPS23, ZFX, VPS33A, IRX5, RAG1, SHOC2, TWIST2, LSS, ALX1, KREMEN1, WDR83OS, EXOC8, SOX11, MDGA2, FGF10, INPP4A, LRP1, FOXC2, VPS51, EDA,
EDNRB, CHMP1A, CDC42BPB, AP3B2, OTUD6B, SLC6A9, SNRPE, CILK1, GJA1, PHGDH, WNT5A, PPM1B, POLR1C, GTF3C3, SDR9C7, KRT71, CNTNAP2, ATP6V1B2, TP63, BLM, CYP4F22, DPYD, LMNB1, WNT10A, LTV1,
MITF, KDM6B, ANTXR1, LTBP3, SLC3A1, FLNA, SOX4, HOXC13, LTBP1, RNU4ATAC, FRMD4A, MAB21L1, SAT1, EDN3, LMNA, SOX18, DEPDC5, DONSON, SMARCC2, COX5A, ASCC3, LIPH, SPEN, SPOP, TYRP1,
PPFIA3, APCDD1, TSHZ3, FGF5, LPAR6, GJA5, RAD21, DPH1, ZMPSTE24, ALOXE3, HSPG2, NCAPG2, ASXL3, CLDN1, XPO1, SNAI2, MADD, HDAC8, PREPL, MGAT2, SMARCA2, SMAD4, GJB6, ASPRV1, SF3B4,
EDARADD, RNU2-2, DDB1, BCL11A, MOGS, SEPHS1, DOCK7, NECTIN1, CHD1, KIT, IKBKG, SLC25A24, DENND5A, HPDL, MAB21L2, H4C5, POLR1D, RAC3, ARID1A, POLR1B, JUP, TAF6, SATB2, TENT5A, BRD4,
MYO5A, KCNK9, TRPS1, CNOT2, EDNRA, RMRP, RUSC2, RNU12, FZD2, TSR2, CLP1, CAMKMT, CAMTA1, NOTCH3, MAU2, DSC3, CTNND1, KCNH1, DCLRE1C, HID1, POLR3A, RIPK4, HPGD, SMARCB1, CDH1,
TIMM50, KCNK4, SMARCE1, HR, DRG1, TBCK, AXIN2, HRURF, WDR35, FIG4, KRT85, KRT25, UROS, B4GALT7, MBD5, UFC1, NOTCH2, FAM111B, CST6, EPS8L3, ORC1, UROD, SMC3, EP300, SLC4A10,
FRAS1, PAX3, PRR12, FBN1, SPINK5, EDAR, ODC1, PKP1, REL, C1GALT1C1, LIPN, TCOF1, DPF2, FBXL4, ARHGEF2, PUS1, NECTIN4, CTCF, KDM6A, RPL21, RNU4-2, DSP, FBXO11, RAG2, TMCO1,
ANAPC1, SULT2B1, TBX4, MAN1B1, LEF1, RECQL4, ACTB, BRCA1, ARID2, SMC1A, MC1R, MED27, CACHD1, TAF1, VARS1, GJA8, GTPBP1, DLX4, NRCAM, KCNJ8, NIPBL, SLC35C1, SMARCA4, TGM1, NIPAL4,
PUM1, MPLKIP, MAF, EGFR, PNPLA6, ST14, ALX4, CREBBP, DPH5, KCNN3, DOLK, HECTD4, ESAM, SLC30A9

Phenotype: Abnormal eyelash morphology
An abnormality of the eyelashes.
Identifier: HP:0000499
Synonyms: Abnormal eyelashes; Abnormality of the eyelashes; Eyelash abnormality
Parent terms: is a Abnormal eyelid morphology; is a Abnormal hair morphology
Child terms with annotated genes: Long eyelashes (156); Trichiasis (4); White eyelashes (12); Curly eyelashes (16); Multiple rows of eyelashes (8); Short eyelashes (4); Prominent eyelashes (19); Loss of eyelashes (16); Abnormality of upper eyelashes (1); Abnormality of lower eyelashes (7); Sparse or absent eyelashes (105)
